Organism: Rattus norvegicus
Source: miEAA, miRWalk GO mature

microRNAs (11):
- rno-miR-124-3p
- rno-miR-18a-5p
- rno-miR-29a-3p
- rno-miR-29b-3p
- rno-miR-29c-3p
- rno-miR-30a-5p
- rno-miR-30b-5p
- rno-miR-30c-5p
- rno-miR-30d-5p
- rno-miR-30e-5p
- rno-miR-9a-5p

microRNA set: GO0030512 negative regulation of transforming growth factor beta receptor signaling pathway
